Organism: Mus musculus
Source: Enrichr library miRTarBase 2017
Set type: experimentally supported targets of a microRNA
Resource: http://mirtarbase.mbc.nctu.edu.tw/

Genes (15):
Atp2b2 Bmp2 Chek2 Crtc3 Cytip Ddx19b Eid1 Gli3 Hbp1 Lap3 Nufip2 Opa3 Ptdss1 Pten Sfxn2

Set: mmu-miR-687
